microRNA set: regulation of heart contraction (GO:0008016)
Species: Rattus norvegicus
Database: miEAA, GO Annotations indirect mature

microRNAs (4):
- rno-let-7d-5p
- rno-miR-1-3p
- rno-miR-27a-3p
- rno-miR-30e-5p
